ZSCAN5C (zinc finger and SCAN domain containing 5C)
Homo sapiens, ChEA3, ARCHS4 co-expression library

Content: the 300 genes whose expression follows the factor's most closely across public RNA-seq samples

Co-expressed genes (300):
TRIM43, TRIM53AP, PRAMEF7, RFPL4B, PRAMEF28P, TRIM49, TRIM53CP, PRAMEF2, TRIM43B, PRAMEF13, PRAMEF14, TRIM49C, PRAMEF12, RFPL4A, PRAMEF8, FAM90A28P, PRAMEF36P, TRIM49D2, PRAMEF10, TRIM49D1, MBD3L3, SNAI1P1, PRAMEF1, RFPL4AL1, KDM4E,
FAM90A27P, TRIM51BP, TRIM51, FRG2EP, TRIM51CP, TRIM51FP, SSU72L4, PRAMEF33, ZSCAN4, KLF18, SSU72L2, TRIM48, ZSCAN5DP, SSU72L5, RFPL1, TRIM64, CCNA1, PRELID3BP4, UBTFL7, PRAMEF34P, TRIM49B, FRG2B, SSU72P6, PRAMEF25, MBD3L5,
PRAMEF20, TRIM43CP, SSU72L6, RFPL2, MBD3L2, TRIM64FP, DUXA, HNRNPCL1, FRG2C, PRAMEF11, LEUTX, HNRNPCL2, DUXB, FRG2, PRAMEF32P, SSU72L3, PRAMEF4, PRAMEF5, PRAMEF27, TRIM51G, ZSCAN5B, PRAMEF9, PRAMEF26, TRIM64B, PRAMEF15,
B3GALNT2P1, TRIM53BP, TRIM64DP, HNRNPCL4, TRIM51HP, PRAMEF6, TRIM51DP, ATP5PBP7, TRIM51EP, ZNF679, FAM90A12, HNRNPCL3, PRAMEF30P, ZNF296, ZNF705EP, FAM90A13, FAM90A24, FAM90A14, KHDC1P1, PRR23D1, TPRX2, RPS17P11, KLF17, SLC34A2, GTF2F1,
TPRX1, C1DP2, NXF1, ZNF735, CCNJ, OR5T1, PRAMEF22, TAAR9, CCNE1, ALYREF, IGKV6D-41, PRR23D2, UBTFL5, EXOGP1, C1DP4, ZNF705A, MYC, SSU72L1, PRAMEF19, ZNF280A, FAM90A25P, ZNF705G, KHDC1L, PRAMEF18, MTCO3P10,
EIF4A3P1, ALPG, FOXR1, CFAP58, PKD1L3, TFIP11, UBTFL3, FIGLA, DPPA3P2, FAM90A1, ZNF217, ACTL8, FAM90A17, USP29, TMEM106B, PNMA5, ZIM3, PRELID3BP6, DPPA3, OR8G5, GDF9, ST6GALNAC2P1, SIAH1, OOSP2, KHDC3L,
PNP, RFPL3S, MTCYBP10, MAGEA2, SPTY2D1, ABCC6P1, ZNF705D, DPPA5, NLRP13, NF1P8, SRPK1, DBR1, FAM90A2P, MED26, ADM2, IL17B, KRT8P51, SRRT, PRR23B, OR2AI1P, RCC2P4, UBTFL1, ACCSL, ZSCAN5A, SS18L2,
DUX4L8, IGHEP1, BRDT, ESRRAP2, TUBB8P10, PCP4L1, ZNF723, TRIM77, PRSS58, SLC6A5, NLRP11, UBTFL2, ZP4, OFD1P8Y, NLRP4, PRAMEF17, TUBB7P, FAM90A23, IZUMO1R, PADI6, BECN2, ARGFX, NEK2P4, ZP2, OOEP,
PPP1R26P2, NAA11, SAGE2P, OR10AH1P, FOXO1B, ZNHIT6, OR1R1, DPRX, SPCS2P4, SNAI1, KPNA7, OR52J2P, PRR20A, PRR20B, PRR20D, PRR20E, PRR20C, SNAPC2, REM1, TUBB8P6, NLRP9, ALG1L15P, SPMAP2, ATG14, FAM47B,
TPRXL, CCR12P, KRT8P27, MSTN, CGB1, FAM218BP, STK25P1, SS18L2P1, SALL4P6, SPDYC, KRT8P5, TRIM64EP, UNC93B8, ZC2HC1B, HNRNPA1P8, MRPS16P3, MSRA, OR52J3, MAGEA12, PRAMEF35P, PPP1R26P4, AVPR1A, PLEKHG5, ST6GALNAC6, RFPL3,
GTF2A1L, SOX15, RPL23AP61, CICP5, TRPC7, TUBB8P9, H1-7, NANOGP7, TUBB8P7, SLC61A1, RAX2, TIMM9, SVOPL, ATP1B3P1, TAF4B, WEE2, SIX2, DNMT1, OR5A1, BAK1P2, CDC20, PTP4A1, VN1R25P, PABPN1, EIF4A3,
TRIM77BP, OR11H1, ZAR1L, DUX4, HSF2BP, YRDC, GAS2L1, PABPN1L, GPR39, OR4A16, ADAD1, AURKC, ARL4D, MAGEA2B, RPL30P11, TECTA, FAM90A10, TUBB8B, DRC11L, DUX4L37, TRIM75, FEM1AP4, EBLN1, OR8G3, PABPC1P8
